MIS18A
Homo sapiens, Enrichr library BioPlex 2017

Set type: proteins that physically interact with the named protein or belong to its complex
Resource: http://bioplex.hms.harvard.edu/

Genes (33):
ACTR10, ACTR1A, ACTR1B, BFSP1, BICD2, CAV3, CCDC170, CENPA, CEP135, CEP170, CFAP184, DCTN2, DCTN3, DCTN4, DCTN5, DCTN6, GTF2E2, HJURP, HOMER1, MIS18BP1, NCAPH2, OFD1, OIP5, OSBPL6, PCM1,
PCNT, SENP5, SPICE1, SYBU, TMEM150A, TXLNA, TXLNG, UACA
